# Cystinosis

Organism: Homo sapiens
Source: Enrichr library Rare Diseases AutoRIF ARCHS4 Predictions
Set type: genes associated with a disease
Resource: https://amp.pharm.mssm.edu/geneshot/

Genes (200):
ABCC1, ABCD1, ACADVL, ACP2, ACSL1, AGPAT3, AKT1, AKT1S1, ALDH4A1, AMDHD2, AMPD3, ANAPC2, ANO6, ANXA11, AP5B1, AP5Z1, APH1A, APOC1, ARAP1, ARHGEF10L, ARHGEF11, ARHGEF2, ATP13A3, ATRN, BAG6,
BCL3, BLTP2, C2, CAPNS1, CD68, CD81, CEBPB, CENPB, CERS2, CHMP4B, CHPF2, CLCN7, CLPTM1, CLUH, CREG1, CTDSP1, CTSA, CTSB, CTSD, CTSL, CTSZ, CYFIP1, CYP27A1, DLST, DNM2,
DOT1L, EHBP1L1, EHD1, ELF4, EMILIN2, EPHX1, ERGIC1, ESRRA, FBRS, FCGRT, FLII, FOSL2, FURIN, GAA, GAK, GM2A, GNB2, GNS, GRINA, GRN, H6PD, HDLBP, HEXB, HS1BP3, IER3,
IGF2R, IL13RA1, ILRUN, INF2, INPPL1, ISY1-RAB43, KHNYN, KIAA2013, LAMP1, LASP1, LHFPL2, LRP1, LRP10, MAFG, MAFK, MAN2B1, MAP3K11, MAPKAPK2, METRNL, MGAT1, MGAT4B, MINK1, MOGS, MVP, MYH9,
MYO1C, MYO9B, NAGLU, NDST1, NFE2L1, NFKB2, NIBAN2, NINJ1, NOP9, NPLOC4, NUCB1, OGDH, OGFR, OSGIN1, P4HB, PACSIN2, PFKFB3, PHRF1, PI4K2A, PICALM, PIEZO1, PIM3, PLAUR, PLEKHM2, PLEKHO2,
PLXNB2, PNPLA6, POR, PPARD, PPP1R12C, PPP6R1, PRKCD, PSAP, PXDC1, RAB20, RAB35, RAB5C, RAPGEF1, RNH1, RRBP1, RUSF1, RXRA, SBNO2, SCAF1, SDF4, SEC16A, SEC61A1, SEPTIN9, SIRPA, SLC12A4,
SLC15A3, SLC16A3, SLC38A10, SLC39A7, SLC4A2, SLC66A2, SMG5, SNX9, SPHK1, SPSB1, SQOR, SQSTM1, SRC, SRXN1, STAT6, STEAP3, STK40, SUPT6H, SURF4, SZRD1, TAOK2, TBC1D2B, TBC1D9B, TCIRG1, TFE3,
TGOLN2, TICAM1, TLN1, TMBIM1, TMEM127, TMEM259, TMEM63B, TNFRSF1A, TNIP1, TNS3, TOM1, TPCN1, TRIM25, TRIP10, UNC93B1, UPF1, USF2, VASP, WDR1, WDR81, WDTC1, ZC3H12A, ZDHHC5, ZNF865, ZSWIM8
